Pathway: Deadenylation-dependent mRNA decay
Species: Rattus norvegicus
Database: Reactome, Enrichment Map gene sets
Identifier: 10185561
Note: members projected from human orthologs

Genes (39):
Dcp1a Dcp1b Dcp2 Dcps Ddx6 Dis3 Edc3 Edc4 Eif4a1 Eif4a2 Eif4a3 Eif4e Eif4g1 Exosc1 Exosc2 Exosc3 Exosc4 Exosc5 Exosc6 Exosc7 Exosc8 Exosc9 Hbs1l Lsm1 Lsm2
Lsm3 Lsm4 Lsm5 Lsm6 Lsm7 Nt5c3b Pabpc1 Paip1 Pan2 Pan3 Patl1 Skic2 Skic3 Skic8
